BBX (Homo sapiens): relations recorded in curated interaction databases

BBX interacts with ADARB1 (BioGRID) [PMID 33961781]; ANAPC15 (BioGRID) [PMID 33961781]; ANOS1 (BioGRID) [PMID 33961781]; APC (IntAct/BioGRID) [PMID 26496610]; APEX1 (BioGRID) [PMID 34079125]; APP (BioGRID) [PMID 21244100, 21832049]; ARID4A (BioGRID) [PMID 33961781]; ARIH1 (IntAct/BioGRID) [PMID 28514442, 33961781]; ARL16 (BioGRID) [PMID 35844135]; B2M (IntAct) [PMID 28169297]; BLK (BioGRID) [PMID 33961781]; BRD3 (BioGRID) [PMID 30554943]; CBX1 (IntAct/BioGRID) [PMID 26496610]; CBX3 (BioGRID) [PMID 34079125]; CCDC85A (BioGRID) [PMID 33961781]; CCND1 (BioGRID) [PMID 21654808]; CD6 (BioGRID) [PMID 33961781]; CDC42 (IntAct/BioGRID) [PMID 26496610]; CENPA (BioGRID) [PMID 34079125]; CHIC1 (BioGRID) [PMID 33961781]; COIL (BioGRID) [PMID 34079125]; DHX15 (IntAct) [PMID 29021621]; ELAVL1 (BioGRID) [PMID 19322201]; ESR1 (IntAct/BioGRID) [PMID 31527615]; ESR2 (BioGRID) [PMID 29509190].
BBX interacts with FGFBP1 (BioGRID) [PMID 33961781]; FHL2 (BioGRID) [PMID 33961781]; FOXJ2 (IntAct/BioGRID) [PMID 25609649]; GNL2 (BioGRID) [PMID 33961781]; GPATCH4 (IntAct/BioGRID) [PMID 28514442, 33961781]; H2AB2 (BioGRID) [PMID 33961781]; H2AB3 (BioGRID) [PMID 33961781]; H2BC10 (IntAct/BioGRID) [PMID 25281560, 34079125]; H2BC4 (IntAct/BioGRID) [PMID 25281560, 34079125]; H2BC6 (IntAct/BioGRID) [PMID 25281560, 34079125]; H2BC7 (IntAct/BioGRID) [PMID 25281560, 34079125]; H2BC8 (IntAct/BioGRID) [PMID 25281560, 34079125]; H3-3A (BioGRID) [PMID 36089195]; H3-3B (BioGRID) [PMID 36089195]; H3C1 (IntAct/BioGRID) [PMID 29568061, 36089195]; H3C10 (IntAct/BioGRID) [PMID 29568061, 36089195]; H3C11 (IntAct/BioGRID) [PMID 29568061, 36089195]; H3C12 (IntAct/BioGRID) [PMID 29568061, 36089195]; H3C2 (IntAct/BioGRID) [PMID 29568061, 36089195]; H3C3 (IntAct/BioGRID) [PMID 29568061, 36089195]; H3C4 (IntAct/BioGRID) [PMID 29568061, 36089195]; H3C6 (IntAct/BioGRID) [PMID 29568061, 36089195]; H3C7 (IntAct/BioGRID) [PMID 29568061, 36089195]; H3C8 (IntAct/BioGRID) [PMID 29568061, 36089195]; H4C1 (BioGRID) [PMID 30804502].
BBX interacts with H4C11 (BioGRID) [PMID 30804502]; H4C12 (BioGRID) [PMID 30804502]; H4C13 (BioGRID) [PMID 30804502]; H4C14 (BioGRID) [PMID 30804502]; H4C15 (BioGRID) [PMID 30804502]; H4C16 (BioGRID) [PMID 30804502]; H4C2 (BioGRID) [PMID 30804502]; H4C3 (BioGRID) [PMID 30804502]; H4C4 (BioGRID) [PMID 30804502]; H4C5 (BioGRID) [PMID 30804502]; H4C6 (BioGRID) [PMID 30804502]; H4C8 (BioGRID) [PMID 30804502]; H4C9 (BioGRID) [PMID 30804502]; HDAC1 (IntAct/BioGRID) [PMID 23752268, 35271311]; HNRNPCL2 (BioGRID) [PMID 33961781]; HSP90AA1 (BioGRID) [PMID 22939624]; HSP90AB1 (IntAct) [PMID 22939624]; HTT (IntAct) [PMID 32814053]; ILF3 (BioGRID) [PMID 33961781]; KLF16 (IntAct/BioGRID) [PMID 35140242]; KLF9 (IntAct/BioGRID) [PMID 35140242]; LMNA (BioGRID) [PMID 34079125]; MACROH2A2 (IntAct/BioGRID) [PMID 28514442, 33961781]; MAGEB2 (BioGRID) [PMID 33961781]; MCC (BioGRID) [PMID 33961781].
BBX interacts with MECP2 (IntAct/BioGRID) [PMID 28514442, 33961781]; MKI67 (IntAct/BioGRID) [PMID 26949251]; MYC (BioGRID) [PMID 30415952]; MYCN (BioGRID) [PMID 35013218]; NEDD4L (BioGRID) [PMID 19953087]; NIFK (IntAct/BioGRID) [PMID 26186194, 28514442, 33961781]; NOP2 (BioGRID) [PMID 33961781]; NUP43 (BioGRID) [PMID 37689310]; PARP1 (BioGRID) [PMID 34079125]; POLR1E (BioGRID) [PMID 34079125]; POLR1G (BioGRID) [PMID 34079125]; PPP1R15A (IntAct/BioGRID) [PMID 28514442, 33961781]; PRR3 (BioGRID) [PMID 33961781]; PTEN (BioGRID) [PMID 30631154]; RAB5C (IntAct/BioGRID) [PMID 26496610]; RBBP4 (BioGRID) [PMID 37689310]; RNF113A (BioGRID) [PMID 35819319]; RPA1 (BioGRID) [PMID 24332808]; RPA2 (BioGRID) [PMID 24332808]; RPA3 (BioGRID) [PMID 24332808]; RPL13A (BioGRID) [PMID 33961781]; RPL15 (BioGRID) [PMID 33961781]; RPL18A (IntAct/BioGRID) [PMID 28514442, 33961781]; RPL22 (BioGRID) [PMID 33961781]; RPL26L1 (BioGRID) [PMID 33961781].
BBX interacts with RPL27A (BioGRID) [PMID 33961781]; RPL28 (BioGRID) [PMID 33961781]; RPL31 (BioGRID) [PMID 34079125]; RPL4 (BioGRID) [PMID 33961781]; RPLP0 (BioGRID) [PMID 33961781]; RPS13 (BioGRID) [PMID 33961781]; RPS16 (BioGRID) [PMID 33961781]; RPS6 (BioGRID) [PMID 34079125]; RSBN1 (IntAct/BioGRID) [PMID 28514442, 33961781]; S100A4 (IntAct/BioGRID) [PMID 26496610]; SCGN (IntAct/BioGRID) [PMID 26186194, 28514442, 33961781]; SENP3 (BioGRID) [PMID 33961781]; SHPRH (BioGRID) [PMID 24981860]; SIN3B (BioGRID) [PMID 33961781]; SNRNP70 (BioGRID) [PMID 29802200]; SPAG1 (IntAct/BioGRID) [PMID 27173435]; SPANXN2 (BioGRID) [PMID 33961781]; SRSF6 (BioGRID) [PMID 33961781]; SURF6 (BioGRID) [PMID 33961781]; TERF2IP (BioGRID) [PMID 34079125]; TIPARP (BioGRID) [PMID 35439318]; TRIM25 (BioGRID) [PMID 29117863]; TRIM44 (IntAct/BioGRID) [PMID 28514442, 33961781]; TRIM54 (IntAct/BioGRID) [PMID 31391242]; VIRMA (BioGRID) [PMID 29507755].
BBX interacts with WFS1 (IntAct) [PMID 32814053]; XRCC6 (BioGRID) [PMID 30585729]; ZCCHC10 (BioGRID) [PMID 33961781]; ZNF330 (BioGRID) [PMID 34079125]; ZNF467 (BioGRID) [PMID 33961781]; ZNF512 (IntAct/BioGRID) [PMID 28514442, 33961781]; ZNF653 (BioGRID) [PMID 33961781]; ZSCAN31 (IntAct/BioGRID) [PMID 28514442, 33961781].